Organism: Homo sapiens
Source: Human Reference Atlas ASCT+B tables
Organ: large intestine

Gene markers (1):
CD34

Protein markers (1):
- CD34 (CD34 molecule)

Cell type: perineurial cell, large intestine
Located in: nerve
